# membrane raft

Organism: Xenopus tropicalis
Source: Gene Ontology annotations
Aspect: cellular component
Evidence codes: IBA biological aspect of ancestor; IEA electronic annotation; ISS sequence or structural similarity

Any of the small (10-200 nm), heterogeneous, highly dynamic, sterol- and sphingolipid-enriched membrane domains that compartmentalize cellular processes. Small rafts can sometimes be stabilized to form larger platforms through protein-protein and protein-lipid interactions.

Genes annotated directly (4):
- fas (Fas cell surface death receptor): located in, IEA | is active in, IBA
- lamtor1 (late endosomal/lysosomal adaptor, MAPK and MTOR activator 1): located in, IEA; ISS
- pag1 (phosphoprotein membrane anchor with glycosphingolipid microdomains 1): located in, IEA | is active in, IBA
- pi4k2a (phosphatidylinositol 4-kinase type 2 alpha): located in, ISS; IEA

Genes annotated directly: located in, IEA (29):
adcy8, adgrg1, bace1, bcl10, cav1, cd14, cd36, cd36l, cln3, dpp4, emp2, faim2, kcnq1, LOC100492908, lrp6, park7, plcg2, plpp1, plpp3, podxl, rtn4r, rtn4rl1, rtn4rl2, smurf2, taok3,
tgfbr1, tgfbr2, tgfbr2l, vdac1

Genes annotated directly: is active in, IBA (8):
app, cblc, cd4, dlc1, LOC116409470, thy1, tnfrsf10b, tnfrsf1a

Further genes annotated to more specific terms (26):
cavin2, lipe, flot1, pacsin2, trabd2b, XB5932841, adra1a, cav3, XB5922676, cavin4, myof, adra1b, cav3.2, lrp8, nos3, cav2, scarb1, fxyd1, entpd1, adtrp, LOC100490322, flot2, LOC100495442, cavin1, popdc1,
htr2a

Identifier: GO:0045121
Synonyms: lipid raft
Parent terms: is a membrane microdomain
Child terms with annotated genes: plasma membrane raft (31)
